Organism: Macaca mulatta
Source: Gene Ontology annotations
Aspect: biological process
Evidence codes: IBA biological aspect of ancestor; IEA electronic annotation

Genes annotated directly (2):
- FLVCR1: involved in, IBA; IEA
- FLVCR2: involved in, IBA

GO term: heme export
The directed movement of heme out of a cell or organelle.
Identifier: GO:0097037
Parent terms: is a heme transport
